Structure: ventricular epicardium
Species: Danio rerio
Database: Alliance of Genome Resources curated wild-type expression
Description: The external layer of the ventricle bounding the ventricular myocardium.  It is formed by a single layer of mesothelial cells supported by a basal lamina, and imbricated with collagen, fibroblasts, and vascular structures in the subepicardial space.
Identifier: ZFA:0005058
Parent terms: is a anatomical entity; is a portion of tissue; part of cardiac ventricle; part of epicardium
Aspect: zebrafish anatomy

Genes expressed here (7):
- mmp9 (matrix metallopeptidase 9): (Adult, RNA in situ) PMID:29740050
- tcf21 (transcription factor 21): (Hatching:Long-pec, western) PMID:20627128; (Hatching:Pec-fin, western) PMID:20627128; 1 more
- hapln1a (hyaluronan and proteoglycan link protein 1a): (Adult, RNA in situ) PMID:35652354
- aldh1a2 (aldehyde dehydrogenase 1 family, member A2): (Adult, RNA in situ) PMID:18045840
- mmp13a.1 (matrix metallopeptidase 13a, tandem duplicate 1): (Adult, RNA in situ) PMID:29740050
- nrp1a (neuropilin 1a): (Adult, RT-PCR) PMID:31167777
- tbx18 (T-box transcription factor 18): (Adult, RNA in situ) PMID:18045840
